# Wells syndrome

Organism: Homo sapiens
Source: Enrichr library Rare Diseases AutoRIF ARCHS4 Predictions
Set type: genes associated with a disease
Resource: https://amp.pharm.mssm.edu/geneshot/

Genes (200):
ABTB1 AC018755.18 ACSL1 ADA2 ADAM8 ADCY7 ADGRE2 ADGRE5 AKNA ALOX5 AOAH AP5B1 APBB1IP APOBR AQP9 ARAP1 ARHGAP25 ARHGAP27 ARHGAP30 ARHGAP4 ARHGAP45 ARHGAP9 ARRB2 ATG16L2 BCL3
BCL6 C5AR1 CCDC88B CCR1 CD300LB CD4 CD53 CD68 CDC42SE1 CEACAM3 CEBPB CFP CHST15 CLEC4E CLEC7A CORO1A CSF2RB CTSS CXCR1 CYBA CYBB CYTH1 CYTH4 DOCK2 DOK3
DPEP2 EFHD2 EHBP1L1 EHD1 ELF4 ELL EMILIN2 EVI2B FCER1G FCGR2C FCGR3A FCGRT FGD3 FGR FMNL1 FPR1 FPR2 GBP2 GLIPR2 GLT1D1 GMIP GNAI2 GPSM3 GRK2 GRN
HCK HCLS1 HK3 HLA-A HLA-B HLA-C HLA-E HRH2 IFNGR2 IL10RA IL17RA IL6R IRF1 ITGAM ITGAX LAPTM5 LCP1 LCP2 LGALS9 LILRA1 LILRA2 LILRA5 LILRA6 LILRB1 LILRB2
LILRB3 LIMK2 LITAF LRRC25 LSP1 LYN MAN2B1 MGAT1 MPEG1 MX2 MXD1 MYO1F MYO9B NADK NBEAL2 NCF1 NCF1B NCF1C NCF2 NCF4 NCKAP1L NFAM1 NINJ1 NLRC5 NOD2
NPL OGFR OSCAR P2RY13 PIK3AP1 PIK3CD PIK3R5 PILRA PLBD1 PLCB2 PLEKHO2 PPM1M PPP1R18 PRKCD PSTPIP1 PTAFR PTPN6 RASGRP4 RASSF5 RELT RHOG RIN3 RNF149 RNF19B RPS6KA1
SBNO2 SECTM1 SELPLG SH3BP1 SHKBP1 SIGLEC1 SIGLEC14 SIGLEC5 SIGLEC9 SIRPA SIRPB1 SIRPB2 SLC11A1 SLC12A9 SLC15A3 SLC43A2 SMAP2 SPI1 SQOR STAT6 STK40 STX11 STXBP2 TAP1 TBXAS1
TCIRG1 TGFB1 THEMIS2 TLR1 TLR2 TLR4 TLR8 TMEM127 TNFAIP2 TNFRSF10C TNFRSF14 TNFRSF1B TNIP1 TREM1 TRIM25 TYMP TYROBP UNC93B1 VASP VAV1 VNN2 VSIR WAS WIPF1 ZDHHC18
